microRNA set: GO0005212 structural constituent of eye lens
Species: Mus musculus
Database: miEAA, miRWalk GO mature

microRNAs (2):
mmu-miR-320-3p mmu-miR-223-3p
